microRNA set: miRNA-mediated gene silencing by mRNA destabilization (GO:0035279)
Species: Homo sapiens
Database: miEAA, GO Annotations indirect mature

microRNAs (555):
hsa-let-7a-5p, hsa-let-7b-5p, hsa-let-7c-5p, hsa-let-7d-5p, hsa-let-7e-5p, hsa-let-7f-5p, hsa-let-7g-5p, hsa-let-7i-5p, hsa-miR-1-3p, hsa-miR-100-3p, hsa-miR-101-3p, hsa-miR-103a-3p, hsa-miR-106a-3p, hsa-miR-106a-5p, hsa-miR-106b-5p, hsa-miR-107, hsa-miR-10b-3p, hsa-miR-1178-3p, hsa-miR-1193, hsa-miR-1207-5p, hsa-miR-122-5p, hsa-miR-1226-5p, hsa-miR-1237-3p, hsa-miR-124-3p, hsa-miR-1245a,
hsa-miR-1248, hsa-miR-1249-5p, hsa-miR-1251-5p, hsa-miR-1255a, hsa-miR-1255b-5p, hsa-miR-125a-3p, hsa-miR-126-5p, hsa-miR-1275, hsa-miR-1286, hsa-miR-129-5p, hsa-miR-1295a, hsa-miR-1298-3p, hsa-miR-1304-3p, hsa-miR-1306-5p, hsa-miR-130a-3p, hsa-miR-130b-3p, hsa-miR-132-3p, hsa-miR-1321, hsa-miR-1324, hsa-miR-1343-3p, hsa-miR-1343-5p, hsa-miR-137-3p, hsa-miR-138-5p, hsa-miR-143-5p, hsa-miR-144-3p,
hsa-miR-145-3p, hsa-miR-1468-3p, hsa-miR-146b-5p, hsa-miR-148a-3p, hsa-miR-148b-3p, hsa-miR-149-3p, hsa-miR-149-5p, hsa-miR-150-5p, hsa-miR-151a-5p, hsa-miR-152-3p, hsa-miR-155-5p, hsa-miR-15a-5p, hsa-miR-15b-5p, hsa-miR-16-2-3p, hsa-miR-16-5p, hsa-miR-17-5p, hsa-miR-181b-2-3p, hsa-miR-181b-3p, hsa-miR-1825, hsa-miR-1827, hsa-miR-184, hsa-miR-185-5p, hsa-miR-186-3p, hsa-miR-186-5p, hsa-miR-187-5p,
hsa-miR-18a-3p, hsa-miR-1910-3p, hsa-miR-1911-5p, hsa-miR-192-3p, hsa-miR-192-5p, hsa-miR-193b-3p, hsa-miR-194-5p, hsa-miR-195-3p, hsa-miR-195-5p, hsa-miR-197-3p, hsa-miR-1976, hsa-miR-19a-3p, hsa-miR-19b-3p, hsa-miR-203b-3p, hsa-miR-204-3p, hsa-miR-204-5p, hsa-miR-20a-5p, hsa-miR-20b-5p, hsa-miR-21-5p, hsa-miR-211-5p, hsa-miR-2115-5p, hsa-miR-212-3p, hsa-miR-212-5p, hsa-miR-214-3p, hsa-miR-214-5p,
hsa-miR-215-5p, hsa-miR-218-5p, hsa-miR-219a-2-3p, hsa-miR-219b-3p, hsa-miR-221-3p, hsa-miR-222-3p, hsa-miR-223-5p, hsa-miR-2277-3p, hsa-miR-23a-5p, hsa-miR-23b-5p, hsa-miR-24-3p, hsa-miR-2467-3p, hsa-miR-25-3p, hsa-miR-2682-5p, hsa-miR-26a-5p, hsa-miR-29a-3p, hsa-miR-300, hsa-miR-301a-3p, hsa-miR-301b-3p, hsa-miR-302a-3p, hsa-miR-302b-3p, hsa-miR-302c-3p, hsa-miR-302c-5p, hsa-miR-302d-3p, hsa-miR-302e,
hsa-miR-302f, hsa-miR-30a-5p, hsa-miR-30c-5p, hsa-miR-30d-5p, hsa-miR-31-3p, hsa-miR-31-5p, hsa-miR-3120-3p, hsa-miR-3121-3p, hsa-miR-3133, hsa-miR-3135b, hsa-miR-3144-5p, hsa-miR-3150a-3p, hsa-miR-3166, hsa-miR-3175, hsa-miR-3180-5p, hsa-miR-3192-5p, hsa-miR-3197, hsa-miR-320a-3p, hsa-miR-320c, hsa-miR-323a-3p, hsa-miR-324-5p, hsa-miR-325, hsa-miR-326, hsa-miR-328-3p, hsa-miR-329-3p,
hsa-miR-330-3p, hsa-miR-335-5p, hsa-miR-33a-3p, hsa-miR-33a-5p, hsa-miR-33b-5p, hsa-miR-34a-5p, hsa-miR-34b-5p, hsa-miR-34c-3p, hsa-miR-3613-3p, hsa-miR-3616-3p, hsa-miR-3619-3p, hsa-miR-3619-5p, hsa-miR-362-3p, hsa-miR-3620-3p, hsa-miR-3649, hsa-miR-3652, hsa-miR-3660, hsa-miR-3663-5p, hsa-miR-3664-5p, hsa-miR-3666, hsa-miR-3672, hsa-miR-3678-3p, hsa-miR-3680-3p, hsa-miR-3690, hsa-miR-3691-3p,
hsa-miR-3692-5p, hsa-miR-372-3p, hsa-miR-373-3p, hsa-miR-374b-3p, hsa-miR-376a-3p, hsa-miR-378a-3p, hsa-miR-378a-5p, hsa-miR-381-3p, hsa-miR-382-3p, hsa-miR-383-3p, hsa-miR-3908, hsa-miR-3910, hsa-miR-3918, hsa-miR-3919, hsa-miR-3921, hsa-miR-3934-5p, hsa-miR-3940-5p, hsa-miR-3941, hsa-miR-3942-5p, hsa-miR-410-3p, hsa-miR-412-3p, hsa-miR-421, hsa-miR-423-3p, hsa-miR-424-5p, hsa-miR-4252,
hsa-miR-4256, hsa-miR-4263, hsa-miR-4266, hsa-miR-4270, hsa-miR-4279, hsa-miR-4284, hsa-miR-4294, hsa-miR-4295, hsa-miR-4306, hsa-miR-4308, hsa-miR-4312, hsa-miR-4314, hsa-miR-4328, hsa-miR-4420, hsa-miR-4430, hsa-miR-4436b-3p, hsa-miR-4438, hsa-miR-4441, hsa-miR-4466, hsa-miR-4485-5p, hsa-miR-4495, hsa-miR-449c-5p, hsa-miR-4507, hsa-miR-4509, hsa-miR-4510,
hsa-miR-4514, hsa-miR-4522, hsa-miR-4524a-3p, hsa-miR-4524b-3p, hsa-miR-4525, hsa-miR-4526, hsa-miR-4528, hsa-miR-454-3p, hsa-miR-455-3p, hsa-miR-4632-5p, hsa-miR-4634, hsa-miR-4635, hsa-miR-4639-3p, hsa-miR-4643, hsa-miR-4644, hsa-miR-4646-5p, hsa-miR-4653-5p, hsa-miR-4659a-3p, hsa-miR-4659b-3p, hsa-miR-466, hsa-miR-4665-5p, hsa-miR-4666a-5p, hsa-miR-4667-5p, hsa-miR-4668-3p, hsa-miR-4680-5p,
hsa-miR-4682, hsa-miR-4684-5p, hsa-miR-4686, hsa-miR-4690-3p, hsa-miR-4690-5p, hsa-miR-4692, hsa-miR-4695-5p, hsa-miR-4698, hsa-miR-4699-3p, hsa-miR-4700-5p, hsa-miR-4703-5p, hsa-miR-4714-5p, hsa-miR-4715-3p, hsa-miR-4716-3p, hsa-miR-4717-5p, hsa-miR-4719, hsa-miR-4721, hsa-miR-4722-3p, hsa-miR-4722-5p, hsa-miR-4723-5p, hsa-miR-4727-5p, hsa-miR-4728-5p, hsa-miR-4731-5p, hsa-miR-4739, hsa-miR-4740-3p,
hsa-miR-4744, hsa-miR-4746-3p, hsa-miR-4755-5p, hsa-miR-4756-3p, hsa-miR-4756-5p, hsa-miR-4757-5p, hsa-miR-4763-3p, hsa-miR-4766-3p, hsa-miR-4768-3p, hsa-miR-4769-3p, hsa-miR-4776-5p, hsa-miR-4777-3p, hsa-miR-4779, hsa-miR-4785, hsa-miR-4789-5p, hsa-miR-4795-3p, hsa-miR-4799-5p, hsa-miR-4803, hsa-miR-484, hsa-miR-485-3p, hsa-miR-491-3p, hsa-miR-495-3p, hsa-miR-497-5p, hsa-miR-498-5p, hsa-miR-5002-5p,
hsa-miR-5003-3p, hsa-miR-5006-3p, hsa-miR-5007-3p, hsa-miR-5010-5p, hsa-miR-503-5p, hsa-miR-504-3p, hsa-miR-504-5p, hsa-miR-505-5p, hsa-miR-506-5p, hsa-miR-5089-5p, hsa-miR-5094, hsa-miR-510-3p, hsa-miR-512-3p, hsa-miR-513b-3p, hsa-miR-513b-5p, hsa-miR-516a-3p, hsa-miR-516b-3p, hsa-miR-517-5p, hsa-miR-5187-5p, hsa-miR-5193, hsa-miR-519d-3p, hsa-miR-520a-3p, hsa-miR-520a-5p, hsa-miR-520b-3p, hsa-miR-520c-3p,
hsa-miR-520d-3p, hsa-miR-520d-5p, hsa-miR-520e-3p, hsa-miR-524-5p, hsa-miR-525-5p, hsa-miR-526b-3p, hsa-miR-539-3p, hsa-miR-541-3p, hsa-miR-542-5p, hsa-miR-545-3p, hsa-miR-548a-5p, hsa-miR-548ab, hsa-miR-548ad-5p, hsa-miR-548ae-5p, hsa-miR-548aj-5p, hsa-miR-548ak, hsa-miR-548am-5p, hsa-miR-548an, hsa-miR-548ap-5p, hsa-miR-548aq-5p, hsa-miR-548ar-5p, hsa-miR-548as-5p, hsa-miR-548at-5p, hsa-miR-548au-5p, hsa-miR-548av-5p,
hsa-miR-548aw, hsa-miR-548ay-5p, hsa-miR-548az-5p, hsa-miR-548b-5p, hsa-miR-548bb-5p, hsa-miR-548c-3p, hsa-miR-548c-5p, hsa-miR-548d-5p, hsa-miR-548e-5p, hsa-miR-548f-5p, hsa-miR-548g-5p, hsa-miR-548h-5p, hsa-miR-548i, hsa-miR-548j-5p, hsa-miR-548k, hsa-miR-548l, hsa-miR-548n, hsa-miR-548o-5p, hsa-miR-548p, hsa-miR-548t-5p, hsa-miR-548v, hsa-miR-548w, hsa-miR-548x-5p, hsa-miR-548y, hsa-miR-551b-5p,
hsa-miR-5571-5p, hsa-miR-5582-5p, hsa-miR-5589-5p, hsa-miR-559, hsa-miR-5685, hsa-miR-5688, hsa-miR-5689, hsa-miR-5692a, hsa-miR-5698, hsa-miR-576-5p, hsa-miR-578, hsa-miR-582-5p, hsa-miR-583, hsa-miR-590-5p, hsa-miR-602, hsa-miR-603, hsa-miR-605-3p, hsa-miR-6071, hsa-miR-6074, hsa-miR-6077, hsa-miR-6079, hsa-miR-6125, hsa-miR-6127, hsa-miR-6129, hsa-miR-6130,
hsa-miR-6131, hsa-miR-6132, hsa-miR-6133, hsa-miR-615-3p, hsa-miR-6165, hsa-miR-619-5p, hsa-miR-623, hsa-miR-624-3p, hsa-miR-625-5p, hsa-miR-627-5p, hsa-miR-628-3p, hsa-miR-640, hsa-miR-646, hsa-miR-6504-3p, hsa-miR-6506-5p, hsa-miR-6507-5p, hsa-miR-6510-5p, hsa-miR-6511a-3p, hsa-miR-6511a-5p, hsa-miR-6511b-3p, hsa-miR-6511b-5p, hsa-miR-6513-3p, hsa-miR-6514-3p, hsa-miR-652-3p, hsa-miR-654-5p,
hsa-miR-658, hsa-miR-660-3p, hsa-miR-671-5p, hsa-miR-6719-3p, hsa-miR-6727-3p, hsa-miR-6730-3p, hsa-miR-6731-5p, hsa-miR-6734-5p, hsa-miR-6735-5p, hsa-miR-6742-3p, hsa-miR-6744-3p, hsa-miR-6747-3p, hsa-miR-675-5p, hsa-miR-6750-5p, hsa-miR-6751-5p, hsa-miR-6752-3p, hsa-miR-6754-3p, hsa-miR-6754-5p, hsa-miR-6755-3p, hsa-miR-6758-5p, hsa-miR-6763-5p, hsa-miR-6765-5p, hsa-miR-6769a-5p, hsa-miR-6769b-5p, hsa-miR-6777-3p,
hsa-miR-6777-5p, hsa-miR-6778-3p, hsa-miR-6781-5p, hsa-miR-6782-3p, hsa-miR-6783-3p, hsa-miR-6785-5p, hsa-miR-6790-3p, hsa-miR-6791-3p, hsa-miR-6792-5p, hsa-miR-6793-3p, hsa-miR-6793-5p, hsa-miR-6794-3p, hsa-miR-6794-5p, hsa-miR-6795-5p, hsa-miR-6797-5p, hsa-miR-6803-5p, hsa-miR-6804-5p, hsa-miR-6807-5p, hsa-miR-6808-5p, hsa-miR-6811-3p, hsa-miR-6811-5p, hsa-miR-6817-5p, hsa-miR-6820-5p, hsa-miR-6821-3p, hsa-miR-6822-5p,
hsa-miR-6825-5p, hsa-miR-6827-5p, hsa-miR-6828-3p, hsa-miR-6828-5p, hsa-miR-6829-3p, hsa-miR-6832-3p, hsa-miR-6834-3p, hsa-miR-6834-5p, hsa-miR-6836-5p, hsa-miR-6837-3p, hsa-miR-6838-5p, hsa-miR-6841-3p, hsa-miR-6843-3p, hsa-miR-6847-3p, hsa-miR-6848-3p, hsa-miR-6852-5p, hsa-miR-6856-3p, hsa-miR-6856-5p, hsa-miR-6864-3p, hsa-miR-6866-5p, hsa-miR-6868-3p, hsa-miR-6870-5p, hsa-miR-6873-5p, hsa-miR-6875-3p, hsa-miR-6878-3p,
hsa-miR-6878-5p, hsa-miR-6879-5p, hsa-miR-6883-5p, hsa-miR-6887-3p, hsa-miR-6887-5p, hsa-miR-6889-5p, hsa-miR-6890-3p, hsa-miR-6893-5p, hsa-miR-6895-5p, hsa-miR-7-1-3p, hsa-miR-7-2-3p, hsa-miR-7106-3p, hsa-miR-7109-5p, hsa-miR-7111-5p, hsa-miR-7113-3p, hsa-miR-7151-3p, hsa-miR-7158-3p, hsa-miR-7162-5p, hsa-miR-744-5p, hsa-miR-761, hsa-miR-764, hsa-miR-767-3p, hsa-miR-769-3p, hsa-miR-7843-5p, hsa-miR-7977,
hsa-miR-802, hsa-miR-8054, hsa-miR-8055, hsa-miR-8063, hsa-miR-8064, hsa-miR-8075, hsa-miR-8079, hsa-miR-8081, hsa-miR-8085, hsa-miR-8089, hsa-miR-8485, hsa-miR-873-5p, hsa-miR-877-3p, hsa-miR-877-5p, hsa-miR-892b, hsa-miR-892c-5p, hsa-miR-92a-1-5p, hsa-miR-92a-2-5p, hsa-miR-92a-3p, hsa-miR-92b-5p, hsa-miR-93-3p, hsa-miR-93-5p, hsa-miR-937-5p, hsa-miR-939-3p, hsa-miR-939-5p,
hsa-miR-940, hsa-miR-942-5p, hsa-miR-944, hsa-miR-95-5p, hsa-miR-99a-5p
